# GABPB2 (GA binding protein transcription factor subunit beta 2)

Organism: Homo sapiens
Source: TFLink, small-scale evidence

Targets (1):
- RPS3A (ribosomal protein S3A): inferred by curator [TRRUST]; PMID 29087512, 12463423
